# increased protein localization to cell surface during cellular response to salt stress

Organism: Schizosaccharomyces pombe
Source: PomBase single-locus phenotype annotations

A cell phenotype observed in the vegetative growth phase of the life cycle in which the localization of a protein to the cell surface is increased during a cellular response to salt stress.

Genes whose perturbation gives this phenotype (1):
- stt4 (1-phosphatidylinositol 4-kinase Stt4): stt4+ (wild_type, Ectopic, microscopy) PMID:39540318

Identifier: FYPO:0008370
Parent terms: is a increased protein localization to cell surface
